GO term: NuA4 histone acetyltransferase complex binding
Species: Rattus norvegicus
Database: Gene Ontology annotations
Description: Binding to a NuA4 histone acetyltransferase complex.
Identifier: GO:0062060
Parent terms: is a protein-containing complex binding
Aspect: molecular function
Evidence codes: IEA electronic annotation; ISO sequence orthology

Genes annotated directly (1):
- Mbtd1 (mbt domain containing 1): enables, IEA; ISO
